Organism: Xenopus laevis
Source: Alliance of Genome Resources disease annotations
Evidence codes: IEA electronic annotation

Associated genes (2):
- pnpla6.S (patatin like phospholipase domain containing 6 S homeolog): implicated via orthology, IEA based on PNPLA6 (Hsa)
- pnpla6.L (patatin like phospholipase domain containing 6 L homeolog): implicated via orthology, IEA based on PNPLA6 (Hsa)

Disease: Oliver-McFarlane syndrome
A syndrome characterized by trichomegaly, severe chorioretinal atrophy and multiple pituitary hormone deficiencies that has material basis in homozygous or compound heterozygous mutation in PNPLA6 on 19p13.2.
Identifier: DOID:0111271
Synonyms: congenital trichomegaly, pigmentary retinal degeneration, and short stature; long eyelashes-intellectual disability syndrome; long eyelashes, mental retardation; long eyelashes with mental retardation; OMCS; trichomegaly, pigmentary retina degeneration, dwarfism
Parent terms: is a autosomal recessive disease; is a ptosis; is a retinitis pigmentosa; is a intellectual disability; is a syndrome; is a hypertrichosis; is a Dwarfism; is a Developmental Disabilities
